Organism: Saccharomyces cerevisiae S288C
Source: Gene Ontology annotations
Aspect: biological process
Evidence codes: IMP mutant phenotype

Genes annotated directly (1):
- XRN1 (chromatin-binding exonuclease XRN1): involved in, IMP PMID:30874502

GO term: nuclear-transcribed mRNA catabolic process, 5'-3' exonucleolytic nonsense-mediated decay
The chemical reactions and pathways resulting in the breakdown of the nuclear-transcribed mRNA transcript body of an mRNA in which an amino-acid codon has changed to a nonsense codon; occurs when the 5' end is not protected by a 5'-cap; degradation proceeds in the 5' to 3' direction.
Identifier: GO:0070479
Synonyms: 5'-3' NMD; 5'-3' nonsense-mediated decay; 5'-3' nonsense-mediated mRNA decay; nuclear-transcribed mRNA breakdown, 5'-3' exonucleolytic nonsense-mediated decay; nuclear-transcribed mRNA catabolism, 5'-3' exonucleolytic nonsense-mediated decay; nuclear-transcribed mRNA degradation, 5'-3' exonucleolytic nonsense-mediated decay
Parent terms: is a nuclear-transcribed mRNA catabolic process, nonsense-mediated decay
